cerebrovascular disease
Caenorhabditis elegans, Alliance of Genome Resources disease annotations

An vascular disease that is characterized by dysfunction of the blood vessels supplying the brain.

Identifier: DOID:6713
Synonyms: brain vascular disorder; brain vascular disorders; cerebrovascular diseases; cerebrovascular disorder; cerebrovascular disorders; cerebrovascular insufficiencies
Parent terms: is a vascular disease; is a brain disease
Child terms with annotated genes: stroke (289); cerebral cavernous malformation (15); brain small vessel disease (29); basal ganglia cerebrovascular disease (1); intracranial arterial disease (199); intracranial vasospasm (1); brain ischemia (472); carotid artery disease (78); brain infarction (227); intracranial embolism (2); central nervous system vasculitis (13); vascular dementia (33); Intracranial Hemorrhages (1); Intracranial Embolism and Thrombosis (6)
Further genes annotated only to more specific terms: 517
Evidence codes: IEA electronic annotation

Associated genes (109):
- aco-1 (Cytoplasmic aconitate hydratase): marker via orthology, IEA based on Ireb2 (Rno)
- age-1 (Phosphatidylinositol 3-kinase age-1): marker via orthology, IEA based on PIK3CB (Hsa)
- bec-1 (Beclin homolog): marker via orthology, IEA based on Becn1 (Rno)
- cah-6 (Carbonic anhydrase): marker via orthology, IEA based on Ca2 (Rno)
- ccm-3 (Programmed cell death protein 10 homolog): marker via orthology, IEA based on Pdcd10 (Rno)
- ced-3 (Cell death protein 3 subunit p17): marker via orthology, IEA based on Casp3 (Rno); IEA based on Casp3 (Rno), Casp8 (Rno)
- coh-1 (Rad21/Rec8-like protein C-terminal eukaryotic domain-containing protein;Rad21_Rec8 domain-containing protein): implicated via orthology, IEA based on Rad21 (Rno)
- csp-3 (Non-catalytic caspase homolog csp-3): marker via orthology, IEA based on Casp8 (Rno)
- cyp-13A1 (Putative cytochrome P450 CYP13A1): implicated via orthology, IEA based on CYP3A4 (Hsa)
- cyp-13A10 (Putative cytochrome P450 CYP13A10): implicated via orthology, IEA based on CYP3A4 (Hsa)
- cyp-13A11 (Cytochrome P450): implicated via orthology, IEA based on CYP3A4 (Hsa)
- cyp-13A12 (Cytochrome P450): implicated via orthology, IEA based on CYP3A4 (Hsa)
- cyp-13A2 (Putative cytochrome P450 CYP13A2): implicated via orthology, IEA based on CYP3A4 (Hsa)
- cyp-13A3 (Putative cytochrome P450 CYP13A3): implicated via orthology, IEA based on CYP3A4 (Hsa)
- cyp-13A4 (Putative cytochrome P450 CYP13A4): implicated via orthology, IEA based on CYP3A4 (Hsa)
- cyp-13A5 (Putative cytochrome P450 CYP13A5): implicated via orthology, IEA based on CYP3A4 (Hsa)
- cyp-13A6 (Putative cytochrome P450 CYP13A6): implicated via orthology, IEA based on CYP3A4 (Hsa)
- cyp-13A7 (Putative cytochrome P450 CYP13A7): implicated via orthology, IEA based on CYP3A4 (Hsa)
- cyp-13A8 (Putative cytochrome P450 CYP13A8): implicated via orthology, IEA based on CYP3A4 (Hsa)
- cyp-13B1 (Putative cytochrome P450 cyp-13B1): implicated via orthology, IEA based on CYP3A4 (Hsa)
- cyp-13B2 (Cytochrome P450): implicated via orthology, IEA based on CYP3A4 (Hsa)
- cyp-25A3 (Cytochrome P450): implicated via orthology, IEA based on CYP3A4 (Hsa)
- cyp-25A4 (Cytochrome P450): implicated via orthology, IEA based on CYP3A4 (Hsa)
- dct-1 (NIP3 homolog): marker via orthology, IEA based on Bnip3 (Rno), Bnip3l (Rno)
- dgn-1 (Dystroglycan 1): marker via orthology, IEA based on Dag1 (Rno)
- dgn-2 (Peptidase S72 domain-containing protein): marker via orthology, IEA based on Dag1 (Rno)
- emb-9 (Collagen alpha-1(IV) chain): implicated via orthology, IEA based on COL4A1 (Hsa)
- exo-3 (DNA-(apurinic or apyrimidinic site) endonuclease;exodeoxyribonuclease III): marker via orthology, IEA based on Apex1 (Rno)
- F59F5.3 (Protein kinase domain-containing protein): implicated via orthology, IEA based on Pdgfrb (Rno)
- glb-13 (Globin-related protein glb-13): marker via orthology, IEA based on Ngb (Rno)
- glb-7 (Globin domain-containing protein): marker via orthology, IEA based on Ngb (Rno)
- gldi-4 (ZZ-type domain-containing protein): marker via orthology, IEA based on Sqstm1 (Rno)
- gpx-3 (Glutathione peroxidase 3): marker via orthology, IEA based on GPX3 (Hsa)
- gpx-4 (Glutathione peroxidase): marker via orthology, IEA based on GPX3 (Hsa)
- gpx-5 (Glutathione peroxidase): marker via orthology, IEA based on GPX3 (Hsa)
- grd-1 (Ground-like domain-containing protein): marker via orthology, IEA based on Shh (Rno)
- grd-11 (GRounDhog (hedgehog-like family)): marker via orthology, IEA based on Shh (Rno)
- grd-2 (Ground-like domain-containing protein): marker via orthology, IEA based on Shh (Rno)
- gsk-3 (Glycogen synthase kinase-3): implicated via orthology, IEA based on Gsk3b (Rno)
- gsnl-1 (Gelsolin-like protein 1): marker via orthology, IEA based on GSN (Hsa); IEA based on Gsn (Rno)
- gspd-1 (Glucose-6-phosphate 1-dehydrogenase): implicated via orthology, IEA based on G6PD (Hsa)
- hif-1 (Hypoxia-inducible factor 1;PAS domain-containing protein): marker via orthology, IEA based on Hif1a (Rno)
- hog-1 (HintN domain-containing protein): marker via orthology, IEA based on Shh (Rno)
- hse-5 (D-glucuronyl C5-epimerase): implicated via orthology, IEA based on GLCE (Hsa)
- hsp-12.1 (SHSP domain-containing protein): marker via orthology, IEA based on Hspb1 (Rno)
- hsp-12.2 (Heat shock protein Hsp-12.2): marker via orthology, IEA based on Hspb1 (Rno)
- hsp-12.3 (SHSP domain-containing protein): marker via orthology, IEA based on Hspb1 (Rno)
- hsp-25 (SHSP domain-containing protein): marker via orthology, IEA based on Hspb1 (Rno)
- hsp-60 (Chaperonin homolog Hsp-60, mitochondrial;Heat shock protein 60): marker via orthology, IEA based on Hspd1 (Rno)
- hum-2 (Dilute domain-containing protein;Myosin motor domain-containing protein): implicated via orthology, IEA based on MYO4 (Sce)
- ifa-1 (Intermediate filament protein A;Intermediate filament protein ifa-1): implicated via orthology, IEA based on LMNA (Hsa)
- ifa-3 (Intermediate filament protein ifa-3): implicated via orthology, IEA based on LMNA (Hsa)
- ifb-2 (Intermediate filament protein ifb-2): implicated via orthology, IEA based on LMNA (Hsa)
- ifc-1 (Intermediate filament protein ifc-1): implicated via orthology, IEA based on LMNA (Hsa)
- ire-1 (Serine/threonine-protein kinase;non-specific serine/threonine protein kinase): implicated via orthology, IEA based on Ern1 (Rno)
- irk-3 (IRK_C domain-containing protein;Inward rectifier potassium channel C-terminal domain-containing protein): marker via orthology, IEA based on Kcnj10 (Rno)
- K03B8.6 (uncharacterized protein): marker via orthology, IEA based on Mmp9 (Rno)
- let-2 (Collagen alpha-2(IV) chain): implicated via orthology, IEA based on COL4A2 (Hsa)
- let-23 (Receptor tyrosine-protein kinase let-23;receptor protein-tyrosine kinase): marker via orthology, IEA based on ERBB4 (Hsa)
- let-363 (Target of rapamycin homolog): implicated via orthology, IEA based on Mtor (Rno)
- lgg-2 (Protein lgg;Protein lgg-2): marker via orthology, IEA based on Map1lc3a (Rno)
- lit-1 (Serine/threonine kinase NLK): marker via orthology, IEA based on Nlk (Rno)
- lmn-1 (Lamin-1): implicated via orthology, IEA based on LMNA (Hsa)
- mua-6 (Intermediate filament protein ifa-2): implicated via orthology, IEA based on LMNA (Hsa)
- ncx-10 (Sodium/calcium exchanger membrane region domain-containing protein): marker via orthology, IEA based on Slc8b1 (Rno)
- ncx-4 (Sodium/calcium exchanger membrane region domain-containing protein): marker via orthology, IEA based on Slc24a1 (Rno)
- ncx-6 (Putative sodium/calcium exchanger 6): marker via orthology, IEA based on Slc8b1 (Rno)
- ncx-7 (Putative sodium/calcium exchanger 7): marker via orthology, IEA based on Slc8b1 (Rno)
- ncx-8 (Sodium/calcium exchanger membrane region domain-containing protein): marker via orthology, IEA based on Slc8b1 (Rno)
- ncx-9 (Mitochondrial sodium/calcium exchanger protein): marker via orthology, IEA based on Slc8b1 (Rno)
- nhr-114 (Nuclear hormone receptor 114): implicated via orthology, IEA based on NR1H3 (Hsa)
- nhr-208 (Nuclear Hormone Receptor family): implicated via orthology, IEA based on NR1H3 (Hsa)
- nsy-1 (Mitogen-activated protein kinase kinase kinase nsy-1;mitogen-activated protein kinase kinase kinase): marker via orthology, IEA based on Map3k5 (Rno)
- pat-2 (Integrin alpha pat-2): implicated via orthology, IEA based on ITGAV (Hsa)
- pdr-1 (E3 ubiquitin-protein ligase parkin;RBR-type E3 ubiquitin transferase;Ubiquitin-like domain-containing protein): marker via orthology, IEA based on Prkn (Rno)
- pix-1 (SH3 domain-containing protein): implicated via orthology, IEA based on arhgef7b (Dre)
- ptc-1 (Protein patched homolog 1;SSD domain-containing protein): marker via orthology, IEA based on Ptch1 (Rno)
- ptc-3 (Protein patched homolog 3): marker via orthology, IEA based on Ptch1 (Rno)
- scc-1 (Sister chromatid cohesion protein 1): implicated via orthology, IEA based on Rad21 (Rno)
- ser-4 (G-protein coupled receptors family 1 profile domain-containing protein): marker via orthology, IEA based on Htr1b (Rno)
- skn-1 (BZIP domain-containing protein;Protein skinhead-1): marker via orthology, IEA based on Nfe2l2 (Rno)
- sknr-1 (BZIP domain-containing protein): marker via orthology, IEA based on Nfe2l2 (Rno)
- soc-2 (Leucine-rich repeat protein soc-2): marker via orthology, IEA based on Shoc2 (Rno)
- sqst-1 (ZZ-type domain-containing protein): marker via orthology, IEA based on Sqstm1 (Rno)
- sqst-2 (ZZ-type domain-containing protein): marker via orthology, IEA based on Sqstm1 (Rno)
- sqst-3 (ZZ-type domain-containing protein): marker via orthology, IEA based on Sqstm1 (Rno)
- sqst-4 (ZZ-type domain-containing protein): marker via orthology, IEA based on Sqstm1 (Rno)
- srp-2 (Serpin domain-containing protein): implicated via orthology, IEA based on AGT (Hsa); IEA based on SERPING1 (Hsa)
- srp-6 (Serpin domain-containing protein): implicated via orthology, IEA based on AGT (Hsa); IEA based on SERPING1 (Hsa)
- srp-7 (Serpin domain-containing protein): implicated via orthology, IEA based on SERPING1 (Hsa); IEA based on AGT (Hsa)
- srp-8 (Serpin domain-containing protein): implicated via orthology, IEA based on AGT (Hsa); IEA based on SERPINA3 (Hsa), SERPING1 (Hsa)
- sta-1 (Signal transducer and activator of transcription 1): marker via orthology, IEA based on Stat3 (Rno)
- tkr-2 (G-protein coupled receptors family 1 profile domain-containing protein): implicated via orthology, IEA based on Tacr1 (Rno)
- tol-1 (TIR domain-containing protein): marker via orthology, IEA based on Tlr4 (Rno)
- tra-1 (Sex-determining transformer protein 1): marker via orthology, IEA based on Gli1 (Rno)
- ver-1 (Protein ver-1): marker via orthology, IEA based on Flt1 (Rno)
- ver-3 (Tyrosine-protein kinase receptor ver-3): marker via orthology, IEA based on Flt1 (Rno)
- ver-4 (Tyrosine-protein kinase receptor ver-4): marker via orthology, IEA based on Flt1 (Rno)
- vha-13 (V-type proton ATPase catalytic subunit A): marker via orthology, IEA based on Atp6v1a (Rno)
- wrt-4 (Warthog protein 4 N-product): marker via orthology, IEA based on Shh (Rno)
- wrt-7 (Warthog protein 1): marker via orthology, IEA based on Shh (Rno)
- Y105C5A.24 (Protein kinase domain-containing protein): marker via orthology, IEA based on Map3k7 (Rno)
- yap-1 (Yes-associated protein homolog 1): marker via orthology, IEA based on YAP1 (Hsa)
- ZK1128.7 (SHSP domain-containing protein): marker via orthology, IEA based on Hspb1 (Rno)
- zmp-2 (Matrix metalloproteinase-B): marker via orthology, IEA based on Mmp9 (Rno)
- zmp-3 (Matrix metalloproteinase-C): marker via orthology, IEA based on Mmp9 (Rno)
- zmp-5 (Peptidase metallopeptidase domain-containing protein): implicated via orthology, IEA based on MMP1 (Hsa), Mmp12 (Rno), Mmp13 (Rno), Mmp2 (Rno)
- zmp-6 (Peptidase metallopeptidase domain-containing protein): implicated via orthology, IEA based on Mmp12 (Rno), Mmp13 (Rno)
- zoo-1 (Tight junction protein ZO-1): implicated via orthology, IEA based on Tjp1 (Rno)
